Organism: Homo sapiens
Source: Gene Ontology annotations
Aspect: biological process
Evidence codes: IDA direct assay; TAS traceable author statement

Genes annotated directly (3):
- DTYMK (deoxythymidylate kinase): involved in, IDA PMID:12614151; TAS PMID:8024690
- DHFR2 (dihydrofolate reductase 2): involved in, IDA PMID:21876188
- TK1: involved in, IDA (part of DNA synthesis involved in mitotic DNA replication) PMID:14697231

GO term: thymidine biosynthetic process
The chemical reactions and pathways resulting in the formation of thymidine, deoxyribosylthymine thymine 2-deoxyriboside, a deoxynucleoside very widely distributed but occurring almost entirely as phosphoric esters in deoxynucleotides and deoxyribonucleic acid, DNA.
Identifier: GO:0046105
Synonyms: deoxyribosylthymine biosynthesis; deoxyribosylthymine biosynthetic process; thymidine anabolism; thymidine biosynthesis; thymidine formation; thymidine synthesis
Parent terms: is a thymidine metabolic process; is a pyrimidine deoxyribonucleoside biosynthetic process
